BASAL GANGLION
Homo sapiens, Enrichr library TISSUES Curated 2025

Set type: genes or proteins expressed in a tissue or cell type
Resource: https://tissues.jensenlab.org/Search

Genes (882):
NCKAP5, MRTFB, FOXRED1, PPIA, SKIDA1, RAP2A, SLC17A7, GDPD2, RPF1, ANAPC4, AIDA, RPS6KA5, USP21, EMC1, ATP8A2, PON2, TMIE, JAZF1, PCNX4, COQ6, TAFA2, TRAPPC14, SLC35E3, KRABD1, ENO2,
ZDHHC8, SMOX, ULK3, JMY, HEBP1, NEMP1, SLCO2B1, GALNTL6, PLCD3, EML2, RGS14, RAD52, RAB4A, OPALIN, CINP, NFASC, SLC60A1, CNTN1, TAF13, CNN3, PHF2, MAPRE2, PTPDC1, RNF170, TSNAX,
GPR155, STOX1, KIF13B, PRAG1, OLA1, TUSC2, RSL1D1, SMN1, DAOA, NQO1, MAP9, ZNF658, CAMTA2, RPN1, GK5, HACE1, SOAT2, CPEB4, IFIT5, BLTP2, SEPTIN2, HEATR5B, CSAD, HMBOX1, NARS1,
HLA-B, TRMT10B, RNF208, RLBP1, KIF6, TFE3, BCLAF3, SYT3, BLMH, COPZ1, ROM1, NOTO, SIRT5, KCTD1, ZNF138, SLC6A12, PRAF2, UBE2G1, HAUS8, GOLT1B, GABRA2, HYDIN, SLC22A15, ASPHD2, SYNGAP1,
CACNB4, TMEM108, EXOG, SPOCK3, ARHGEF7, SUN1, TBC1D2, MYO16, KCNE4, MYCT1, CLEC18A, GABRG1, CCAR2, ZNG1B, ZNF839, PREX1, PAPLN, PEG3, UBE4B, SLC25A29, DNAH6, GFRA1, KCNC2, NUDT3, MOSPD2,
EPOR, TMEM47, TPK1, SLC18A2, KCNMA1, WWTR1, SYBU, SNN, DCTN6, FLYWCH1, SPNS1, DPYSL5, ELP5, PDE4C, PGBD2, PLS3, LPAR6, HSPA13, MATCAP1, PTPN5, BMPR2, SPRY2, ACTR3B, ADGRA2, PI4K2A,
PWWP3B, DHX29, KLF4, ZNF710, SLC16A4, CYCS, IFNGR1, TDRD5, MRFAP1, PLPP6, FMNL2, DNALI1, PTER, MTHFR, PGPEP1, PTGES3, RNF20, ITGA6, ACSF2, AP1S1, HEATR5A, LINGO1, WDR5B, BRSK2, ITIH5,
CFLAR, CRHR2, TMEM255A, LRRC70, SNTG1, ARHGEF28, MAGEE2, RNF13, ZNF506, GAP43, FDFT1, PNKD, UQCRC1, RMDN3, TMEM130, ANGPT2, SYT1, PHC3, PLEKHH1, ARHGAP21, ATXN10, WWC3, IFRD1, PAQR6, MAML2,
MAP7D1, ZNF618, CD164, CENPN, UBP1, MSANTD3-TMEFF1, SLC7A10, ATP13A2, GAL3ST4, TMEM132C, CALB1, DPF1, ARL13B, ZC3H12B, LZTS2, C2CD4C, ARNT2, PACSIN1, LRRC4B, AGBL4, CYFIP2, NDNF, STK25, DDX23, CHP2,
DDOST, VPS8, NDRG4, HTR6, CKB, LMO3, RUFY2, H3C7, GRSF1, MAP3K5, PEX10, FYRD1, SAMD9L, TOR1A, PEX5L, AFTPH, SLC26A4, DCP1A, EMX2, PNPLA8, RRM2B, PABPC5, TVP23A, PDIA6, HS6ST2,
MAP1S, AZIN2, CAMKK2, CHRFAM7A, RNF111, NRCAM, SLAIN1, TMEM41B, ZNF620, SLC4A8, SLF1, ZNF600, PLD6, HMGN4, SDHC, ZNF611, SARAF, RAB6B, ZMIZ2, TYW1B, ELP3, RGS3, PRCC, HSP90AB1, TESPA1,
NOL9, TRH, MYBBP1A, LRTM2, PHACTR1, GNA14, SLC22A1, DNER, KLHL35, RALB, THEMIS, GM2A, PCDH9, CFAP52, TMEM214, ABHD5, LRRC7, HOXD1, CUL9, SGIP1, PRG2, ZNF354B, MYO18A, ATP6V1B2, SLC39A12,
RAP1B, HS6ST3, ARHGAP44, SHISA5, SH3BP5L, MBD6, NAPB, LEF1, EIF3F, LPCAT1, S100A1, PTGS1, UBE2F, PCDH10, TTC8, AAGAB, RGS18, IFT22, HAP1, DRC8, SEMA4F, FAM47E-STBD1, NDEL1, BCAS1, KITLG,
ATP13A4, RPS6KC1, ZMYND11, ABCF3, ALDH4A1, MAP1LC3A, GPR85, SEC22C, ELOVL7, CELF6, RASGEF1A, SHISA6, H2BC18, SOX14, BICRAL, QTRT1, PLLP, TRAF1, TAX1BP1, STUM, ASMT, ZNF649, DNAAF1, CNNM3, ADAR,
RNF207, S1PR1, ING3, BCORL1, SCG2, SLC7A8, SIRPB1, SERINC1, USP43, TENM2, DDX17, SNRPF, RCVRN, ZNF721, SPHKAP, KIF22, TUBA8, PSMC6, GNPDA1, LSM1, ZSCAN1, CCNL2, BEGAIN, PYCR3, GNPDA2,
NUP93, ANKRD34A, USP34, RXRA, CD99L2, CFAP91, PHIP, RAB24, USP12, BTBD7, ALDH1L1, MAD1L1, CFC1, ATOH8, MAGED4, IWS1, SESN2, ENTREP2, PPP4R3B, C1QTNF3, SLC14A1, RAB27B, SMIM44, PRMT9, KIF1A,
ANO10, MTMR9, UBQLN2, MCAT, PRNP, BAIAP3, MITD1, SLC4A10, STKLD1, TMED10, MRAP2, PRPF40B, DNM1L, CXXC1, ZNF329, CADM4, RAPGEF4, DDX41, PPFIA2, MAT2B, COMMD1, MSL3, CHCHD7, PMS2, ZFP82,
KIF20B, RBM4B, SDHA, DCLK2, RERG, ALDH7A1, KIF19, GSKIP, VPS37C, SLC25A12, OTUD6B, STIM2, VWA3B, ZCCHC9, CAMKK1, PKIB, CCDC3, ALDH6A1, SMOC1, ENTPD6, MAMLD1, KCTD18, TNFAIP1, CYB561, PDYN,
COX10, MTMR7, CHIC1, LRRN3, EIF2AK1, CDIP1, TMTC3, FRAS1, GRID1, OPRD1, DEAF1, PSMD10, HPGDS, USP39, UFL1, MAPK9, IPO9, WNT4, LMCD1, METTL24, GPBP1, STXBP6, GOT2, JMJD1C, ATP10B,
OPCML, EPB41L1, LYPD6, RAP2C, MKKS, EXTL2, ARL8A, PRKAR1B, ARPP19, SVOP, LSR, UTP11, CIART, PHF24, CPE, MLANA, PDE8B, YIPF1, KLF10, YWHAE, RICTOR, PIAS1, VMA22, ARPP21, ZNF180,
TNS3, PHYHIPL, GAPT, NT5DC1, ATXN7L3, PSD2, AKAIN1, SETX, KCNH6, DRD5, SRPRA, LNX1, SH3D19, SNAP25, PIGT, BUB1B-PAK6, GMFB, TMPRSS4, ICE1, HARS1, GJB1, EVL, SMN2, ZNF584, RBM25,
HDAC10, KIAA0319L, NDUFS1, MC4R, GSDME, DEPDC4, GALNT11, AMZ2, LHFPL5, SIAE, CYP46A1, TAF11, CDK5RAP2, IL34, PPP3CA, PLPPR3, LOXL1, ABLIM2, EGLN1, INTS3, ASAH2B, SCN3B, NTRK2, ETV4, UBE2A,
NDRG2, RUNDC1, FRMD4A, PLPPR4, DMTN, SUMO1, YAF2, TP53BP2, TMEM165, CX3CR1, ZNF662, GON4L, VASP, FOXJ3, RAB14, EHD3, FLII, TAFA5, SQSTM1, BRF2, SETD5, TLE5, SYT12, NFIB, LGI3,
GDAP1L1, DYNLT3, RFC5, KIF1B, NEIL2, TOB1, ANKRD42, TDRD7, METTL18, NGLY1, HSPBP1, MRPL10, LHFPL6, SEPTIN3, RGL2, GFRA3, PLEKHA5, GNG7, ITM2C, RRAGD, SLC2A3, NIM1K, CORO2B, PPP1R9B, EXT2,
RAB2B, B3GALT2, OMA1, ARFGAP2, ZNF133, TACO1, KCNAB2, CADPS, MRPL11, PUM1, BEST1, ATOSB, SETDB2, ANKS1B, AIF1L, SLC37A3, P2RY13, SLC30A8, KCNIP3, BUD13, MTURN, NXPE3, MTCH2, USP54, STMN4,
CES5A, ATP6V1A, SMARCE1, MAPKAP1, AIFM3, ZNF195, HAX1, OTUD5, PTPRR, TAFA1, CHRNA6, THAP10, TSC2, DRC10, CCDC77, LRRC56, ANKRD37, VXN, TOX4, PDPR, CLIP4, NYAP1, RTP5, ZNF439, PLPPR2,
SPTY2D1, NSD2, SCAMP5, RGS19, NIPA1, WEE1, MTHFD1, MIB1, PNPLA5, DNAJA1, BCL7B, ADCY8, PRDM10, HADHA, RUNDC3A, ZNF34, PCCB, GSTM5, CCDC88A, STYK1, RAB5A, AFDN, PRICKLE4, FAM234B, WTAP,
CHRNB3, KDSR, NR2E1, UBE2E1, SHOC2, LANCL3, TSPYL2, L3MBTL2, PPME1, TRPM3, EFS, WDR49, ZSCAN18, CDC50A, CRELD1, PHF6, RSPO3, SEPTIN4, LMBR1, SETD3, NOVA1, VEZT, BRINP3, STAU2, LHX6,
BASP1, MLH1, KCTD13, MTRF1, NRIP2, HPCAL4, CAPZA2, RSKR, COPB1, ANXA6, APBB1, DNAAF4, DNAJC24, MAP7, UNC5B, JAKMIP1, THY1, CPT1C, WDR36, WNT10B, SP8, SRSF2, PPIH, FARS2, SEL1L3,
KLHL9, CARM1, DBNDD1, NECAB2, FRMPD4, NELL2, SYT5, COLEC11, NKPD1, SERPINI1, DDB1, NME9, REM1, WFS1, CA10, MAGED4B, CCN3, CFAP300, PLCD1, CALCR, CCSER2, RHPN2, MFSD8, SLCO1C1, PIP4P1,
FAAP20, CANT1, ATP5MC3, SEC22B, GTPBP10, FUT8, HS3ST5, DRD2, ZDHHC9, FYTTD1, CHID1, GBGT1, IMP4, ETV3L, RBBP6, PGBD5, SYCP2, TIGD6, TMEM132D, SGSM3, OAT, SLC25A23, FAM234A, NWD1, PLEKHB1,
CADM2, TLK1, EVI2A, RBM26, NCOA7, GMNN, SMIM17, RHOT1, RNF103-CHMP3, PELI3, ZMYND8, HECTD2, PPM1F, TARDBP, ARHGAP36, PARP9, ADGRV1, CWF19L1, DNAJA2, ADCY2, ACOT7, CLNS1A, TSPAN14, KLK6, FOLH1,
ARMC2, RGPD8, TANGO2, ATIC, MON2, ABCB8, KLC4, PDE4DIP, SPIDR, C1QTNF5, TMX1, LMBRD1, ANKRD45, MPP2, MPZ, CALD1, UPK3B, TMEM128, PCSK2, HOXA10, FRA10AC1, DGKH, SUSD1, GTF3C3, SMC6,
ANKRD28, ZBTB33, TIPE3, LRRC4C, PPM1K, SPOCK2, BTBD10, RALYL, LAMP5, SLC3A1, TMEM185B, FAM171B, SYVN1, FOXP2, TIMM44, NELL1, LCNL1, SLC6A4, GLTP, SASS6, ECEL1, AKAP8L, RBP7, NEUROD6, GARNL3,
FDXR, VWA8, TMEM220, EPHA4, NEK4, CACNG4, CYB5D2, BTN2A2, DOP1A, PARS2, PHLPP2, MEF2A, ARHGEF33, HTR3A, NDUFS3, SYP, ASIC2, NEGR1, ZNF664, TNRC6B, NSG2, NLK, FXYD6-FXYD2, CLIC6, AGPAT5,
KALRN, STRIP1, CCT2, DAPK1, GPR183, NUDT12, ZNF442
